Transcription factor: ZNF850 (zinc finger protein 850)
Species: Homo sapiens
Database: ChEA3, GTEx co-expression library
Content: the 300 genes whose expression follows the factor's most closely across GTEx samples

Co-expressed genes (300):
ALG10B, ZNF670-ZNF695, ALG10, ZNF26, ARHGAP17, RFC3, ZCCHC7, TMA16, SUZ12, SRSF10, ATAD5, BRCA2, NPAT, WDFY1, TRPM7, C4orf46, CTDSPL2, ZNF878, ZNF724, DDX18, SLC16A1-AS1, ZNF597, NUP107, POT1, UBR5,
MRE11, ZNF625, SASS6, TAF1A, SCAF11, HEATR1, ZNF765, ZNF224, RBM27, ZNF318, RUMY4, TAF2, NCOA3, SAAL1, MASTL, FBXO5, NUDCD1, ZNF845, ANAPC1, DIS3, NUP153, RUMY2, BORA, ZNF225, KIAA1586,
C5orf34, NOC3L, CD70, ZNF699, MIS18BP1, MTDH, WRN, ZNF567, ZNF84, ZNF234, NUP160, HAUS1, NUP205, CD40, WDR76, MCM3, CCT8, FANCB, RUMY1, IRF4, EED, WDHD1, ZNF813, BTLA, EDRF1-AS1,
ZGRF1, FIRRM, SLX4IP, POLK, TTF2, WDR75, ALG11, RECQL, SOCS4, RAD18, DSCC1, LINC00630, ZNF805, EXOSC8, WDR36, ZNF264, EXOSC9, TGIF2, ZSCAN12, LINC01056, HESX1, NPM1, CKS1B, LSM8, ZSCAN20,
CD80, SLAMF1, CLECL1, ZNF136, MCM2, ZNF257, LNPEP, TMPO, ZNF852, PGBD4, RAD54B, MCOLN2, RNF4, SMC2, PRPF40A, TOPBP1, POLH, CDC23, ZNF669, CEP135, CENPL, ATP11C, PIK3CD-AS2, XXYLT1-AS2, MIR155HG,
ZNF280C, TNFRSF13B, QTRT2, PPAT, GABPB1, CENPH, LINC01694, LY75, EME1, XRCC2, EIF3M, NFKB1, LINC01307, KTI12, HELLS, TAS2R31, DLGAP4-AS1, RFC4, IFIH1, ZC3HAV1L, SP100, MOB1A, SEC14L1P1, MND1, MGAT2,
RAB3GAP2, MIR3142HG, PAX5, RBM12, BFSP2, POP1, CLEC17A, UTP23, STAT1, EBI3, ESCO2, ZNF155, ZNF221, TGS1, RAD51AP1, TYMS, TRIM61, CSTF3-DT, MED1, NEMP1, SNRPE, NDC1, FAM111B, ZNF292, PI4K2B,
LGALS14, E2F7, CCDC18, OAS2, BTN2A3P, MAPK1IP1L, MIR3681HG, MDFIC, VIRMA, PFAS, CEP57L1, LINC02539, PIF1, DENND4A, ENTPD1-AS1, EDEM1, SLC25A32, SGO1, ZNF695, APOBEC3C, KNTC1, WDR89, ZCCHC4, LRRC69, TIPIN,
POU2AF1, SLAMF7, AICDA, CBX3, CHEK1, ZNF45, VRK2, TLR7, RIC1, FCER2, MTFR2, MCM6, KIF20B, GORAB, ZC3H7A, P2RY10, INTS2, GCSAM, SNORA62, GTF3C3, NUP37, PRIM1, NUSAP1, AP3M1, RBM12B,
OCLM, LINC01749, TNFRSF8, ZNF573, KHDRBS1, ZNF383, CD48, G3BP1, LTA, ABCE1, ANKRD33B, GPR15, METTL18, NCAPD2, TMSB4X, CIP2A, TMEM131L, CDK12, NOL8, EML2-AS1, ZNF665, DTL, RFTN1, CLEC2D, CEP152,
POLQ, SUPT16H, FDXACB1, ETAA1, UBL7-DT, KCNMB3, GART, LINC01058, DEK, ITGA4, IKZF3, IL23R, APOBEC3F, ZNF256, MFN1, SNRNP40, FAS, BUB1, CDK4, GLYATL1B, LINC00158, CENPK, BIRC6, NOL11, NANP,
PLEKHG7, CHAMP1, SHQ1, SCARNA9, AQR, FANCM, RTTN, ZNF283, GINS4, MKI67, ZNF557, ZNF322, DARS2, EIF2S3, HLA-DQA1, ZNF93, CENPI, M6PR, TRIM56, RFC5, CD226, HAUS8, STAP1, MITD1, DEPDC1B
